ACY3 (Homo sapiens): relations recorded in curated interaction databases

ACY3 interacts with AAMDC (IntAct/BioGRID) [PMID 25416956]; ARF5 (IntAct/BioGRID) [PMID 32296183]; ASPA (IntAct/BioGRID) [PMID 25416956, 25910212, 32296183]; CIMIP2A (BioGRID) [PMID 33961781]; CYSRT1 (IntAct/BioGRID) [PMID 32296183]; DDIT4L (IntAct/BioGRID) [PMID 32296183]; GORASP2 (IntAct/BioGRID) [PMID 21516116, 25416956, 29892012, 31515488, 32296183]; HNF4A (BIND) [PMID 14988562]; INCA1 (IntAct/BioGRID) [PMID 32296183]; KRTAP10-3 (IntAct/BioGRID) [PMID 25416956, 31515488]; KRTAP10-8 (IntAct/BioGRID) [PMID 25416956, 31515488]; KRTAP15-1 (IntAct/BioGRID) [PMID 32296183]; KRTAP26-1 (IntAct/BioGRID) [PMID 32296183]; LNX1 (IntAct/BioGRID) [PMID 25416956]; MAP3K8 (IntAct/BioGRID) [PMID 21988832]; MCOLN3 (BioGRID) [PMID 33961781]; MORF4L1 (BioGRID) [PMID 33961781]; NEDD4L (BioGRID) [PMID 19664597]; NOTCH2NLA (IntAct/BioGRID) [PMID 25416956]; NPDC1 (BioGRID) [PMID 33961781]; PIAS2 (IntAct/BioGRID) [PMID 25416956]; PLEKHF2 (IntAct/BioGRID) [PMID 25416956, 31515488]; PMM2 (IntAct/BioGRID) [PMID 25416956, 26871637, 32296183]; PTGER4 (IntAct/BioGRID) [PMID 28298427]; RARG (IntAct/BioGRID) [PMID 21988832].
ACY3 interacts with RRAS (IntAct/BioGRID) [PMID 21988832]; RWDD2B (BioGRID) [PMID 33961781].